Organism: Mus musculus
Source: Enrichr library Allen Brain Atlas
Set type: genes expressed above or below the brain average in a brain structure
Resource: http://www.brain-map.org/

Up-regulated or higher (301):
Slc22a13, Nyx, Rhbg, Pdp1, Mrps28, Irf2, Slitrk6, Ifit2, Rpl11, Adamts19, Pkp2, Fbxl8, Pabpc1, Rreb1, Clk4, Btc, Stxbp6, Trim26, Dmrt1, Gnrh1, Tanc1, C21ORF91, Mustn1, Tomm6, Mad2l1,
Gpr3, Lrtm2, ZNF384, Slc22a6, Rnase12, Galnt17, Fkbp5, Vldlr, Acot4, Bhlha9, Rora, Mtfp1, Shisal1, Plcz1, Krt8, Foxd1, Nlrp4e, Sfmbt2, Sec24d, Uhrf2, Slc35e4, Inpp4b, Bcl7c, Acot8, Tdo2,
Ap3d1, Fem1c, Rpgrip1, Hoxd4, Orai2, Lhx4, Med12, Rrad, Or4q3, Nr2e3, Ppp1r27, Shisa6, Cit, C1ORF123, Knl1, Cpsf6, Serpinb2, Fyco1, Ccno, Higd1c, Krt27, Vps18, Vangl1, Telo2, Tle1,
Tacc3, Hs2st1, Gpc4, Septin10, Psmd6, Prdm6, Zmat4, Slc39a6, Neurod6, Spn, Zp3, Gng5, Zbtb20, Slc6a13, Spata4, Gabrd, Or8i2, Clec10a, Prdm5, Cry1, Dcakd, Igf2, Tnnt1, Dusp18, Tnfrsf25,
Ift57, Zbtb6, Il9r, Pou4f3, Pkdrej, Adamts14, Cel, Pex26, KIAA1804, Crispld1, Reep2, Plekhg1, Kcng3, Grm1, Ctla4, Zfp804a, Phex, Gjc1, Adarb1, Pcdha2, Gbp6, Col1a2, Rab37, Mmd2, Arr3,
Teddm1a, Pakap, Otop3, Lef1, Prss58, Sema5a, Bok, Nup37, Gpr12, Prkcd, Ak4, Cdh9, Shisa9, Gip, Acot1, Slc25a45, Siral2, Palld, Carmil1, Ccdc136, Tspo2, Nfkbil1, Wdr38, Glis3, Thbs3,
Etv2, Pkia, Il5, Amn, Mindy3, Cacna1c, Rgs16, Irag1, Klrb1, Gabra5, Rasl10a, Ctnnd1, Vsig8, Epha7, Lats2, Col1a1, Nr1i3, Usp26, Atm, Cdh5, Eif5a, Rpl18a, SAA2-SAA4, Abhd12b, Arl1,
Rsrc1, Ccdc121, Dsp, Ybey, Tpd52l1, Ly6g5b, Vgll2, Ckap4, Srgap1, C1ql2, Npas4, Slc44a5, Taf9b, Cd93, Samd5, Tafa4, Hephl1, Pnma3, Il1r1, Usp51, Ppp2r5d, Pdcd1lg2, Nr3c2, Dnajc5b, Ghdc,
Fermt1, Il10, Osmr, Sra1, Clmn, Sla2, Slc29a4, Usp36, C9ORF43, Cops7b, Immp2l, Or6s1, Tmem52, Serpinb13, Terb1, Egr4, Ntng1, Grxcr1, Adarb2, Ptpn3, Surf6, Mri1, Eef1akmt2, Vtn, Fgfbp3,
Sh3bp5, Rev1, Plxnc1, Tbc1d22a, Ppm1m, Mmp2, Ugt1a1, LHFP, Rras2, Fbxl21, Hic1, Bnipl, Slc13a3, Lat, Slc25a41, SLCO1B3, Ccdc85a, Sh3tc2, Haus6, Cyp7b1, Iqgap2, Myom1, Fam110c, Gdap2, Gpha2,
Ggt7, Slamf6, Clvs2, Irf6, Dpy19l2, Pgm5, Ugt2a1, Eml3, Btbd9, Slc29a1, Wfdc8, Or4k2, Calcb, ZNF35, Nans, Syt9, Cysltr2, Acsm5, Mfap3, Sipa1l3, Dkk1, Unc13c, Zkscan17, Vwa3b, Asf1a,
Casz1, Scarb1, Tprg1, Avpi1, Tnfaip8l3, Agfg1, Sh3d19, Slc6a20b, Kcnc2, Adgrf5, Tcf7l2, CCDC169-SOHLH2, Tdrd5, Adamts15, Gjb3, Crlf1, OR2T8, Klhl25, Il20rb, B3galt2, SLC22A25, Ctsf, Hdac10, Vcam1, Tbck,
Rfesd

Down-regulated or lower (300):
Aarsd1 Abhd11 Abhd8 Acp6 Adora3 Akr1d1 Ankfn1 Apc2 Arid3a Ark2c Arl6 Arnt2 Atg7 Atox1 Avpr1a Bace1 Bbs5 Bckdk Bean1 Bex3 Birc5 Bloc1s1 Bmp10 Brca2 Bsdc1
C11ORF73 C16ORF54 C20ORF194 C22ORF23 C4ORF46 Camsap3 Capza3 Casc3 Castor2 Ccnh Cct6a Cd180 Cdc34 Cdc50b Cdk15 Cdk2ap1 Cdkn1a Ceacam19 Cftr Chac1 Chaf1b Chsy3 Clec5a Cln6 Commd10
Cops3 Cpne1 Cpne3 Cpxm1 Cryba2 Crybg2 Csnk1g2 Ctdp1 CXORF23 Cyb561d2 Cyb5d1 Dach2 Dand5 Dennd2c Depdc7 Dgcr2 Dhrs13 Dio1 Dnaaf11 Dnaaf5 Dnajb4 Dnmt3a Dpysl2 Drc10 Drc2
Drc3 Eaf2 Ebi3 Edem1 Eef1e1 Elmod2 Elp3 Emilin3 ERVFRD-1 Etfdh Exosc4 Fads3 Fam168b Fam53c Fastkd2 Fcf1 Fcna Fgf23 Fhad1 Fig4 Fmnl3 Fosl1 Foxl1 Fpgs Ftmt
Gabra3 Gatad1 Gc Gdf3 Ghrh Gimap4 Gkap1 Golga5 Gpr62 Gpr75 Gprc5b Grem1 Grhl2 Grip2 Gtse1 Gys1 H1f2 Hck Hdac3 Hexim2 Hibch Hif1a Hmgxb3 Htatip2 Ift27
Il20 Irgc Isg15 Itfg2 Itga10 Itga2b Jag2 Kat5 Kcnip1 Kcnt1 Kctd8 Kif5c Klhl14 Letm2 Lin28b Liph LOC101929469 Lsm10 Mab21l1 Mcm3ap Mettl14 Mgarp Miga1 Minar1 Minpp1
Mlana Mlf1 Mmp7 Mob3a Mospd3 Mrps2 Mrps23 Mrps6 mt-Nd3 Mtmr6 Mto1 Mtor Myo10 N4bp3 Nap1l4 Nat10 Ncoa7 Ndufb4 Nit2 Nme2 Nme5 Nodal Npb Npr3 Nrg4
Nsun6 Nt5dc1 Ntaq1 Omg Or1d2 Or4n5 Paip2b Pak4 Patz1 Pdcd6 Pigf Phb1 Phox2a Pilrb1 Plg Plk3 Pmepa1 Pnpo Ppih Ppm1a Ppp1r3f Pptc7 Rax Prmt3 Psmd8
Psmf1 Pyy Ralb Rassf2 Rd3 Retreg1 Rfc3 Rhbdl3 Rhoq Riox2 Rnaseh1 Rnf168 Rpp21 Rps6ka6 Rragc Rubcnl Scamp3 Scgb3a2 Scnn1g Sgsm3 Sh3pxd2a Slbp Slc17a2 Slc1a4 Slc20a1
Slc25a25 Slc33a1 Slc35f4 Slc5a1 Slc61a1 Slc7a5 Slpi Snapc1 Snrnp35 Snx13 Socs5 Sox5 Spcs2 Specc1l Srbd1 Srd5a3 St6galnac1 St6galnac4 Stag2 Stambpl1 Stk11ip Stk40 Syce1 Tapbp TAS2R16
Tasp1 Tbc1d23 Tbx3 Tcf15 Tcp11l1 Tfap2d Thtpa Thumpd2 Tigd3 Tmed3 Tmed4 Tmem132d Tmem147 Tmem185a TNFRSF10A Tnfrsf14 Tnpo1 Tsc22d1 Tspan15 Ttk Ttc9c Tyw2 Tyw3 Ubl5 Ubqln2
Uggt2 Ugp2 Upb1 Uso1 Usp32 Utrn Vamp5 Vapa Vars1 Vat1l Vdr Vegfb Veph1 Wdpcp Wdtc1 Xirp2 Xkr6 Xpnpep2 Yars2 Zfand2a Zfp628 Zfp661 Zfp879 Zmpste24 ZNF395

Gene list: medial geniculate nucleus
